Parathyroid hormone (PTH)
Therapeutic Target Database, successful target

Gene: PTH
Synonyms: Parathyrin; Parathormone
Function: Stimulates [1-14C]-2-deoxy-D-glucose (2DG) transport and glycogen synthesis in osteoblastic cells. PTH elevates calcium level by dissolving the salts in bone and preventing their renal excretion.

Drugs by highest clinical status
Approved: Teriparatide (modulator)
Phase 2: KUR-111 (modulator); Ostabolin-C (modulator)
Terminated: ABX-PTH; SUN-E3001 (modulator)
Investigative: MG-1101 (modulator); parathyroid hormone (modulator)
